Set: ventral tegmental area
Species: Homo sapiens
Database: Harmonizome dataset Allen Brain Atlas Prenatal Human Brain Tissue Gene Expression Profiles
Description: Unpaired midbrain region situated in the ventromedial portion of the reticular formation. The VTA is medial to the substantia nigra and ventral to the red nucleus, and extends caudally from the posterior hypothalamus in the diencephalon. The VTA contains dopamine neurons that project to various limbic and cortical areas and is a critical component of the brain's reward circuitry. (Uber Anatomy Ontology, UBERON_0002691)
Set type: tissue
Association: gene-tissue associations by differential expression of gene across tissues
Measurement: gene expression by microarray

High expression (1400):
FUT6 GLB1L3 PGAM1P5 KLK6 SOX14 ADGRG3 DRD2 OR10A4 SHROOM1 PRMT2IP ELOVL3 SUPT4H1 CRMA SLC6A3 HIVEP3 PNKD INHBC MYEOV ALDH1A1 CHRNB3 PSORS1C2 MUC3A ABCA12 SLC18A1 CHRND
ORMDL3 BPIFB2 PRIMA1 TAL1 ARHGEF15 TH UNC13D EN1 KRT81 GANAB ARHGEF10 BCAM SCNN1B NTN1 CNFN MYPOP FAT2 TBC1D10B TMEM114 ZG16 SLC18A2 GPR157 GAS8-AS1 CBX7 TMEM185B
PP14571 WDTC1 TMEM277P CHRNA4 ZNF814 ZNF579 CT47A11 TMEM140 ICMT-DT UPK3B GATA3 PRAF2 NKX1-2 FAM219A OR6N1 SSTR3 UPK2 VSIG10L VGF EFNB3 NOSTRIN H1-9P ALPG HNF1A-AS1 OR10H2
LOC727983 FAM86JP DLK1 PTMS DPM2 NANOGP1 SLC39A2 IFNL3 FGF4 GFI1B TMEM151B ADARB2-AS1 IRX3 ZNF648 LOC100131582 AGAP2 APOD CNP PLXNB1 LCE4A MRPL2 NDUFA3 OR4D10 FBXL16 DIRC1
CRB3 BCL2L13 GNG13 ERN2 CDK5R2 RIMBP2 SDK2 OR11A1 LINC00319 BMP8B BIN1 MMRN2 IGFALS TULP2 TESPA1 NDUFS7 PYY2 PADI4 CACNG8 TMEM175 LINC00847 PAX5 KRTAP19-8 FTMT CALCR
TBATA FOXA1 ZBTB7C-AS2 KRTAP2-4 LMTK1 OR4F21 AVPR2 LAGE3P1 USP43 ASGR2 CYB5R3 MAP2K7 HES7 NLRP9 UGGT1 HBQ1 IKZF1 SLC26A11 IL12RB1 LOC645166 LINC02693 SYPL2 NACC1 KIAA1143 LOC100128164
CTRB1 RGMA LOC645769 MAG IGFN1 CCL21 CIMIP2A PLBD2 RPUSD1 CYP4B1 CREB3L1 POMGNT2 TRIM10 TIMM50 TEX56P PVRIG CDHR1 MOBP TEDAR DDC TRPC5OS MLXIPL FTH1P14 FLJ13744 CDH22
KPRP ERVV-1 CHMP1A CHRNA6 TFF3 LRRC41 SLC6A17 SCGB2B2 GATD3 MOG ADGRG1 ABCC2 KRTAP10-12 DNM1 PITX3 RBM33 SCGB3A2 PLA2G15 RGS11 LCE6A LYPD3 NKX2-3 PAX4 NFKB2 PGAM4
ZNF16 OR2W5 XCR1 FHIT DUOXA1 AQP7P1 ENO3 OR13C4 TBXT AMHR2 SEMG2 GJD4 VSX2 CD79A NPFFR1 SHROOM2 SLC10A4 VSIR ATP6V1A IRX4 OR8H2 SYP TRPV1 OR51E1 CD6
EIF3B CSF3R GAL3ST1 MAPK3 SPN EN2 SLC7A5 PLLP SOX30 CELA2A TPTEP1 SH3TC2 FAM89A PRR25 KANK4 LINGO3 CCNP GRN LAD1 CHADL KIAA1671 LHFPL5 EHF KRT28 SPEM1
KRTAP6-1 ANKRD40CL PPP3R2 CPA5 SPCS3 SHISA4 GIPC3 SIRT2 RNASE2CP URAD CCDC70 ACKR5 TNP2 IFNA1 SPHK2 CLDN14 COX17 ZAN MAL SLC25A39 SDC1 MBD3L3 NR4A1 ZBTB47 C5orf58
SERINC4 LTA CTRB2 ZAR1 UGT8 KRT76 C16orf82 OTUD5 LOC100287704 RFPL4A NDUFB8 IRX6 LRIT2 ITGB6 LINGO4 RTN4R SMCR8 HDAC6 MYADML LCE3B OR2H2 RIPOR1 DHRS13 SPATC1L ASB16
NXPH4 NXNL1 EVX1 DGCR5 IQSEC2 AJAP1 POLR2L IRX5 MINAR2 CHAD NAXD DCTN1 CD8B LOC727930 CEACAM16 COX6A2 CXorf65 HGC6.3 KRTAP5-9 ELMOD2 NOS3 GPR25 CASKIN1 POLR1HASP AGBL3
SMIM24 TTC9B TMEM14EP FGF3 OR9Q1 KLK3 SLC25A45 CYTH1 SGCA SPATA12 CSAG3 SIGLEC15 SPATA32 ZNF707 VAMP1 NLRP8 WDR37 BAALC GRPR TBC1D28 CABP5 LENEP STRC SPPL2B TBX5
LINC01346 GABRP FHIP1A TLE6 MYOG CLPS MC3R NDRG4 LOC339059 OTC LGI3 CDKN2A RNF167 GFRAL GEMIN7 GCH1 DUSP21 TBXA2R MAGEB1 PDXK PGBDF PRSS58 TMEM191B IL2RB IRF8
CCL24 SPSB4 NINJ2 EXOC3L2 KMT2D BNIP3 SLC3A2 GAREM2 PRRT4 OR51A7 SFTPC MMP17 RARA KCNMB1 PHGR1 B3GAT1-DT TF ACAN KCNV2 MRGPRD CDH23 ZNF275 ZNF580 KRTAP1-3 INHBE
ZNF833P TNS1 FFAR1 ULBP1 TMEM258 MIB2 MSLN CEND1 ADRA1D CD320 QRFP NEURL3 WNT6 NICOL1 DSCR10 PIK3CG OR51G1 PADI2 CMTM8 PDE4C NDUFB2-AS1 PGM1 FOXL1 TAAR5 WFS1
COX8A IRX1 OR7G3 F7 TUBA3C HSPC081 HTR1B INKA2 LARGE2 SPATA19 VPREB3 ANK1 CST5 NSF ASB4 REG1B DIO3OS HLA-K ITPKB TRAPPC14 CRHR2 PRR4 ADGRL1 TRIM72 LRRC26
NDUFV3 SCAMP5 OLIG2 GPR152 TMEM86B CBLL2 MYRF TSPAN15 POMC RTN3 LYPD5 MNMIP1 TRPC2 ERAS MISP KRTAP2-3 CNGB3 LINC00907 APOA1 FTCD OR2T33 ERMN TRIM55 BNC2 DACT2
FXN ZSCAN1 SPMAP2 CDC42EP1 FHIP2B HLA-G FBXL19-AS1 TAS2R60 GPR142 CCT8L2 ASTN2 GRP TAFA5 OR1S2 KCNAB2 LPO MAGEA8 LRCH4 RPS6KA1 EOLA1-DT IL17D FTHL17 AKR1B10P1 ARTN ALDOA
AP5S1 CEP126 VSTM1 CISD3 TP73 SP6 MRPL27 OR8U1 CHN1 CNPY1 OTP ZW10 DRD5 LINC02915 VSX1 SLC13A5 AMTN OR5V1 TRDN FAM180A SRPRA EPN3 TRIM66 IL9R DEFB124
CCR7 ZNF593 ARHGAP4 FCER1G HTR4 LAMTOR4 CD7 CORO6 INSL3 KCNJ5-AS1 OR12D3 ARHGAP42 WFDC12 GLIS2 UCN2 PLAC4 MUC6 RAB11B HTT CIDEB LCE3E CD4 PRXL2B FDX2 FAM43B
ZNF362 BRD3OS ABLIM2 SLC7A10 MRPL52 FZD9 GPSM3 TRAPPC1 XYLT2 PNOC PRB4 TAFA3 LINC00957 RASIP1 OR2M1P GDF11 RHPN1 PRR5 ATP6V0A4 NCMAP MAFG-AS1 RTN4RL2 ROPN1 SPRN GP9
SERHL2 HNF1A PNMA3 PATE3 POU2F2 TAF6 CPN1 RILP ABHD12B SYN1 LOC100129455 MARCO CEBPB MBOAT7 WFDC10B CRTC1 DMRTC1 LPAR5 LOC401480 UBD LCN1 SLC7A8 C22orf31 ATP6V0C OR1F2P
STX4 IL25 PGAM1 ODAD1 LRRC3B BSG GIMAP6 TUBA4A MMP7 CRLF2 MROH6 CEACAM20 KCNH6 LYNX1 HCN4 EPHA10 MMP10 GSN TMEM147 LBX1 OR14A16 TBC1D3P5 HOXD11 CAPN3 OR2M3
SEPTIN8 NKD2 C11orf42 FAM215A RUSC1-AS1 DCSTAMP SBF1P1 GPR20 OR8B3 LHB MICOS13 APLN OPRL1 MLNR SLC48A1 OR1D2 ADAMTS4 MT3 SLC12A7 LMOD3 FBLN7 CR2 PIP TJP3 UQCC4
CLDN11 PLA2G2A OR5F1 DENND1C LINC02076 CNGB1 THBD CLDN3 MZT2B PROC TTC22 SMTNL1 TTC24 SCGB1A1 MUC4 ENTPD2 GPR37L1 KCNQ1 DUX4L3 GABARAPL3 PIK3R5 CCN5 HMX3 UGT2A1 IL2RG
S1PR2 SMCR5 GPR78 TMEM239 MBP BEST2 CA5A NKX6-1 PNMA5 ZNF329 MB DOCK1 TSPAN10 GLYATL1P4 TRIM58 SOWAHD SYNGR4 TRMU SLC38A8 LOC284009 SYNE4 DKK4 NHERF2 NDUFB9 C1QL1
CD3E SYNE3 OR2B11 EDARADD PPL CITED4 CXXC5 PSMB10 JOSD2 GJB3 EPOP LZTR1 UPB1 HOXC4 MIR22HG SLC6A9 SIRPB2 NMUR2 PTGES2-DT MPZL2 ABCF3 ABCG8 PAX8 LRRC30 ALOX15B
ACE2 IMP4 TMEM179B CCL15 KLF14 SHISA6 MCHR2-AS1 TMPRSS3 SPDYE2 RHBDD3 OR8G2P SLC5A2 SOAT2 CXCL3 BEST4 OR10A2 LZTS3 VAV2 VAMP2 SLC19A1 TTTY14 CYP11A1 RHBDL1 AHCYL2 FAM223A
PASD1 CSDC2 TMEM201 ASB16-AS1 OLFML2B MT1L CHRNA9 LYZL1 ZNF385A THEM6 CHKA TMEM229B MVP GUCY2GP CDHR2 FBXL19 ILRUN ABHD1 ELFN2 SRA1 RBPMS2 OR7D4 NPW KRTAP12-2 GPR45
FAH PEX26 LRTOMT LGALS14 KLHL29 CYB561A3 MELTF RASGRF1 KCNG4 ZNF787 CIMIP5 TMCO2 CIMIP2C POPDC1 BICDL2 PNLIP P2RX6P LY86 UQCC2 DCAF12L2 NDUFS8 RAB31 PRB3 LCE2B LDHAL6A
OGDHL OPN4 GJC2 MT1B SLC22A17 CSH1 LHPP SEMA5A ESM1 HNRNPU CLSTN3 POLR2A ALG1 ERLN IFI27 UGT2B7 CRNDE RNF5P1 FURIN SPATA25 VWA7 PI16 OR8K5 XRCC3 H1-7
LOC113230 TNXB KRTAP5-2 NKX2-2 FOXI1 OR10W1 B3GNT6 LOC389033 FAM178B MINK1 ADAM29 SCLY ADGRA1 SLC4A1 TAF8 SYT17 NPHS2 PRRT1 TTPA TRPV2 DNAJB2 PATE2 ZNF296 PSMB11 BCKDK
SGSM2 PRPH2 DYSF KLC2 CALHM3 GRINA CLUH NIBAN2 LCE1E KY KRT78 NR5A1 OR2Z1 ISOC2 POU2AF1 SERPINB2 ANKRD65 PTH LOC100129478 APCS AGER PPM1H ZNF358 PLA2G12B SLC25A22
GHRHR SGTA BDKRB2 TAS2R39 FLJ32742 SLC12A5 LOC100128843 GJA8 FAM86DP SNU13 CDSN INSYN1 KRTAP10-2 OR2T6 GCM1 MT1X FAM47A SNPH NDUFAF8 KRTAP5-10 NDUFB2 PI3 ALDOC INE1 LAIR2
SPINK4 GREM1 DLX3 P2RY4 TSGA10IP SLC27A3 LMAN1L RBAKDN GPR119 TAS2R40 GOLT1A EML2 CYP26C1 RTBDN TNRC6C CIMIP7 TUBA8 SV2C OR51G2 SOX8 IL17RA TMEM278 FUT1 NDUFAF3 C1QL4
C3orf85 OR2T12 OXT OR13H1 SPDEF MTSS2 SPRR2E FBXL18 CDH8 HLA-J MT1G SMIM10L2A KLHDC10 PEX10 TBC1D20 CHGB POU4F2 SLC6A11 RREB1 RBKS MIER2 CYP4F12 DHRS11 CYP11B1 LOC100128398
PMCH LOC100268168 HBG1 SERPINA1 ENPP6 CYP2S1 FCGR1A GKN1 TRAPPC2L GCKR ADSS1 TRPM5 PIERCE2 PHOSPHO1 NCSTN BABAM2 HMX2 OR51D1 KANK1 LOC650157 CASTOR1 DMBX1 NOP10 ADGRD2 CCHCR1
RBPJL WRNIP1 C22orf39 GJB1 CSPG4 CASS4 MSMP VCY MFGE8 SELPLG SLC52A1 CLIC5 FAM174B SALL2 B3GNT7 FAM74A4 OR13A1 C16orf96 TARM1 PAPPA COPS9 KRTAP5-6 SLC22A23 PROK1 SLC6A4
VAV1 NAA60 OR5L2 OR6C65 PRR29 MANEAL DRD4 TICAM1 SLC6A19 SPINK7 TUBG1 P2RY10 GPHB5 SASH1 FTH1 SHPK LUZP2 GRID1 TMEM134 LOC79999 CYP1B1-AS1 PRSS55 PRDM11 HBBP1 TFF1
SIGLEC6 MRPL28 SCRN1 SCN3B KRTAP13-4 LYPD1 TYSND1 TLR5 LOC619427 CHCHD10 PRR23A SLC38A3 USH2A HOXD1 MRPS25 NUDT8 LOC554207 DHX34 DPPA2 HCST OR5B17 EPM2A ABCG4 SLC22A10 THTPA
TWIST1 ADH1C SLC34A3 APOBEC3G IQCF3 ITIH1 NSUN5 VEGFB LOC100132304 LMOD1 EEF2KMT TMEM51 LOC389332 MATN1 SEC14L4 MTHFSD DUX4L15 LINC02913 SERTAD4-AS1 PEG10 SORCS2 OR5AP2 MGC34800 ACSF2 NABP2
PLAAT2 MIF ALAS2 LOC100131482 PXN TRH NLRC3 CFAP65 C21orf58 CEACAM21 PHYHIPL FAM53C FBXO47 GGT1 EPB41L1 NR1I2 PLA2G10 FBP1 SPMIP5 BTN1A1 DENND2A HEMGN PCBD1 TMEM151A PNLIPRP2
LAMA4 TPI1 RARG LOC440934 NTSR2 ERCC2 DZIP1L SPARCL1 CHMP4C LINC00839 SLC22A1 PLA2G4F BCAS1 CTRC ARHGEF37 ASS1 RGS6 UCN3 DLGAP3 PEG3 MMD2 MT1M VWA3A ADCY5 DRC12
KRTAP5-1 GPER1 SCN4A MAP6D1 LINC01548 CBLC NUDT17 PCP2 CX3CR1 ATP13A4 CARD14 HBA1 PFKP CROCCP3 KRTAP10-8 LOC100131170 SLC6A2 C5orf52 MYH14 SLC5A12 OLFM2 RAC2 ERBB3 LGI2 CALM3
PARD6G-AS1 KRT10 GPR15LG MYADM PTPN22 ASIC3 TMEM117 IRX2 MALL RS1 BBC3 FBXL14 CTCFL CHDH HAGLR KLK4 HAMP KLK14 LOC100128239 ZNF474 USP17L25 OR10A5 NHLRC2 FOXE3 TMSB10
FLT4 ADM5 GAB4 CHRNB2 GLB1 COX6B2 SELE MGST2 LOC441455 TMEM72 NCR1 RAPGEF1 BSCL2 BMP10 GLYATL3 CLDND2 PAQR7 MDS2 DMKN LOC100130264 ACSL6 GFRA1 KCNE5 NME3 AURKC
NDUFA13 OR8B2 GLUL PMCHL2 RAB41 SNX33 PRLHR TMCC3 PLAAT1 UGT2B28 DISP2 DEFB4A SCGB1C1 FAM138F ZNF324B INPP5D TUSC2 SYCN TMEM235 DGKQ TAAR2 MMP19 KCNK7 TRIM3 SEZ6L2
ADM2 LINC00608 RASL12 CD81 RAB1B LOC100130856 PRAMEF1 TMEM37 TM7SF2 MIR1-1HG DCST2 PRLH ZNF264 GBP7 EPHX3 MEFV KIRREL1 RRAD EPAS1 CGB2 FAM131C AMPD3 LINC01341 PODXL BBS5
UGT3A2 SRP14P1 OR2M7 RUNX2 PRR21 CRYBB2 NPBWR1 ACTBL2 C4BPB AGMAT SLC46A2 CASC3 LGR6 CACNA1A LHX1 MCAT FOXK2 GLP2R CCNY ESRP1 EMC1 ZNRF2P1 HBE1 FKBP2 LIME1
PSMD1 IQSEC3 OLIG1 LOC100289143 DEFB123 LOC100129935 SLC12A9 ADRA1B PAAF1 STAT5A RRP36 LOC729164 CHST13 TRIM35 ATP5MC1P5 ARHGAP33 ZCCHC24 KRTAP10-7 IGFL3 ACBD5 TIMP3 COL27A1 SPRY3 KLHL33 SLC29A2
ROPN1B LTC4S HCRT DHRS2 GPR17 SCARF1 KCNH4 ALPP PIRT HBA2 ABCG5 BICC1 COMP IRAG1-AS1 OPA3 RBMXL2 INSYN2A SRY NPRL3 TRPT1 UMOD MT1H CYP2B7P CCDC177 C16orf78
OR4D6 CHRM5 PIP5KL1 MROH7 TMIE GRIN3B SPATA2L PORCN LACTBL1 LINC00671 TPRG1 OR8H3 ARVCF SAPCD2 SLC43A2 PRR32 ATOX1 PPIP5K1 GALT GPX1 MEIS3P1 ADGRE3 KRT9 ACOT12 SDR39U1
CARD6 CYP2B6 CTSB CPAMD8 TUT1 TNNT1 VAT1 REEP2 GNG7 NDRG2 INAVA ACTA2 ACTRT1 ENO2 RETREG2 PARVG PSENEN PODNL1 MDFI TCF25 C1QB NR5A2 TMEM255A ZNF157 SLC17A8
RHOF HDC PRR13P3 DEF8 AIRE TPI1P2 NKX2-5 STAR GNGT2 TEX55 SEMA3D AMN LY6G5B NENF C1orf122 SIGLEC17P NXF3 FMO4 ATP5ME CLEC14A ISM2 HMGCS2 PGA3 NPAS3 SMOC1

Low expression (219):
DPY19L2P2, SNIP1, DBR1, U2SURP, RCBTB2, SRSF11, SLC30A7, CRYZL1, PIK3C2A, ZBED8L, ZNF235, PRPF39, ZNF44, STX6, RASA2, ZNF638, LTB4R, HECTD2, TIA1, TPT1, VPS29, ZNF33B, WDFY1, PIK3R2, CHIC2,
IFT70B, KIN, CLK4, ZNF791, ZNF501, WDSUB1, ZNF610, MORC3, LLPH, LZIC, RGPD1, COMMD6, LCOR, TXNL1, NUP58, ZNF542P, UBXN4, PRPF18, DMAC1, NUP155, CSNK1A1, DCAF13, RSF1, TRIAP1, ESCO1,
ERCC5, YY1P2, ZFC3H1, ZNF224, GNB4, AZI2, CEBPZ, ZNF711, SLF1, GEMIN2, NBEAL1, KDM6A, PIK3CA, MAP4K5, GPR137C, CAMSAP1, SEC24B, THNSL1, SETD2, GTF2E2, MRPL39, VTI1A, TAF2, ZBTB35, APC,
G2E3, LINC00260, LEMD3, MAPK14, ZNF644, ARL14EP, TBC1D32, DHX29, THUMPD1, TMEM87A, IGF1R, IFT88, LOC100288788, TUBD1, PCDHGA8, UTP15, ZBTB6, DCP2, ANKRD36BP2, PRPF38B, KATNBL1, LRRFIP1, ATRX, UFM1, CEP89,
THUMPD2, DTWD1, NUP42, SIRT1, MRPS5, USP15, AHCTF1, PSMA3, CDC23, KMT5B, SASS6, GNL2, CAND1, SON, SMAD4, CCDC13, LARP7, LOC642929, LUC7L3, MITD1, ZNF419, MBIP, RALGPS2, WDR19, CDH2,
H3P6, TTLL7, RPL36AL, TTLL5, NT5C3A, ZNF781, RNMT, STX12, SUN1, ZNF2, KIAA1328, CATSPERG, TFB2M, RESF1, BTN2A1, MARCHF7, ATAD2B, SLC35G1, CLK1, HBS1L, CAPRIN1, RPS7, RBM34, DDX10, SAC3D1,
ARMH4, ALG10B, CEP290, HAUS3, FASTKD1, LYAR, FMN2, USP3, SBF2, FRG1, PRPF40A, ATL3, NMD3, EEF1A1P12, MCUB, HPS3, PPP1R12A, SRFBP1, ZMYM5, AIDA, PHOX2B, GUSBP1, PAXBP1, GUSBP3, ZNF84,
ZNF14, THAP5, VPS26A, ZSCAN31, SETMAR, XIAP, SLAIN1, TRPM7, NACAD, BRIX1, GTF3C4, CHFR, CSPP1, SERTAD2, ZNF347, ASXL3, EIF3M, SETX, ZNF565, AP1AR, ARL11, USP33, ZSCAN18, MTF2, EIF2S2,
ZNF7, LOC554174, EIF3E, DDX5, GMCL1, SRP54, SESN1, RALGAPA2, ZNF12, DCTN4, ELOVL5, MIX23, RBM48, PUM3, SUPT7L, LEPROTL1, ACTR5, DHX15, PMS1
